# primary ciliary dyskinesia 53

Organism: Rattus norvegicus
Source: Rat Genome Database disease ontology annotations
Evidence codes: ISO sequence orthology

A primary ciliary dyskinesia characterized by randomization of the left-right body asymmetry and respiratory symptoms that has material basis in homozygous mutation in the CLXN gene on chromosome 8q11.

Genes annotated directly (1):
- Clxn (calaxin): ISO from OMIM; ISO from ClinVar PMID:25741868

Identifier: DOID:0070766
Synonyms: CILD53
Parent terms: is a autosomal recessive disease; is a primary ciliary dyskinesia
